microRNA set: LA16c-321D4.2
Species: Homo sapiens
Database: miEAA, NPInter precursor

microRNAs (2):
- hsa-mir-24-1
- hsa-mir-411
